Organism: Homo sapiens
Source: Harmonizome dataset Biocarta Pathways
Set type: pathway
Association: protein-pathway associations from curated pathways
Measurement: association by literature curation

Genes (11):
ACTR2, ACTR3, ARPC1A, ARPC1B, ARPC2, ARPC3, ARPC4, CDC42, RAC1, WASF1, WASL

Gene set: how does salmonella hijack a cell
Link: http://cgap.nci.nih.gov/Pathways/BioCarta/h_salmonellaPathway
